# 15064725-table2

Organism: Homo sapiens
Source: Enrichr library GeneSigDB
Set type: gene signatures transcribed from tables of published papers
Resource: https://pubmed.ncbi.nlm.nih.gov/22110038/

Genes (9):
WFDC2, WEE1, RP5-1182A14.3, PHB1, SSBP1, ACTA2, SNRPB, GJA1, SFTPC

Study: PMID:15064725
